Organism: Mus musculus
Source: Enrichr library MGI Mammalian Phenotype Level 4 2024
Set type: genes associated with a phenotype
Resource: http://www.informatics.jax.org/

Genes (55):
- Pla2g10 (phospholipase A2, group X)
- Il21 (interleukin 21)
- Cd14 (CD14 antigen)
- Cbs (cystathionine beta-synthase)
- Zdhhc2 (zinc finger, DHHC domain containing 2)
- Gpr35 (G protein-coupled receptor 35)
- Inpp5d (inositol polyphosphate-5-phosphatase D)
- Trpm2 (transient receptor potential cation channel, subfamily M, member 2)
- Lilrb4a (leukocyte immunoglobulin-like receptor, subfamily B, member 4A)
- Tlr3 (toll-like receptor 3)
- CHRFAM7A
- Socs1 (suppressor of cytokine signaling 1)
- Adora2b (adenosine A2b receptor)
- Ier3 (immediate early response 3)
- Uvrag (UV radiation resistance associated gene)
- Jph4 (junctophilin 4)
- Misp (mitotic spindle positioning)
- Trem2 (triggering receptor expressed on myeloid cells 2)
- Il31ra (interleukin 31 receptor A)
- Ifih1 (interferon induced with helicase C domain 1)
- Fasl (Fas ligand)
- Serpine1 (serine (or cysteine) peptidase inhibitor, clade E, member 1)
- Tlr2 (toll-like receptor 2)
- Marchf7 (membrane associated ring-CH-type finger 7)
- Icam1 (intercellular adhesion molecule 1)
- Relb (Relb proto-oncogene, NFKB subunit)
- Fas (Fas cell surface death receptor)
- Gkn2 (gastrokine 2)
- Akr1b10 (aldo-keto reductase family 1, member B10)
- Twist2 (twist basic helix-loop-helix transcription factor 2)
- Ahr (aryl-hydrocarbon receptor)
- Il10 (interleukin 10)
- Ticam1 (TIR domain containing adaptor molecule 1)
- Notch2 (notch 2)
- Htra2 (HtrA serine peptidase 2)
- Kit (Kit proto-oncogene receptor tyrosine kinase)
- Vdr (vitamin D (1,25-dihydroxyvitamin D3) receptor)
- B2m (beta-2 microglobulin)
- C3ar1 (complement component 3a receptor 1)
- Tlr4 (toll-like receptor 4)
- Il23a (interleukin 23, alpha subunit p19)
- Dusp1 (dual specificity phosphatase 1)
- Trim21 (tripartite motif-containing 21)
- Sftpa1 (surfactant associated protein A1)
- Il18 (interleukin 18)
- Rorc (RAR-related orphan receptor gamma)
- Ace (angiotensin I converting enzyme)
- Sectm1b (secreted and transmembrane 1B)
- Pla1a (phospholipase A1 member A)
- Tbx21 (T-box 21)
- Lepr (leptin receptor)
- Runx3 (runt related transcription factor 3)
- Cxcr2 (C-X-C motif chemokine receptor 2)
- Elf4 (E74 like ETS transcription factor 4)
- Tradd (TNFRSF1A-associated via death domain)

Set: Abnormal Interleukin Level MP:0008751
